# 12086872-Table12a

Organism: Homo sapiens
Source: Harmonizome dataset GeneSigDB Published Gene Signatures
Set type: PubMedID
Association: gene-PubMedID associations by PubMedID of publication reporting gene signature
Measurement: association by data aggregation

Genes (48):
TUBA4A, LGMN, ABL1, TNFRSF1B, STARD7, CCND2, ITGA4, BZW1, ADCY3, SOCS2, SCHIP1, NPC1, TSC22D4, TAPBPL, DGKD, TCF3, CASP10, LCP2, TRAM2, SHOC2, ENG, UTP3, IDI1, DENND5A, TLE5,
TNFSF4, LSM6, CASP8, PICALM, LPCAT3, TPD52L2, CRADD, ATM, ACTN1, BST2, GPAA1, WASF1, AKR1C3, TRAF5, CLEC2B, JAK1, FSCN1, LAIR1, SEPTIN11, DR1, PAK1, MAP1LC3B, CTDSPL

Study: PMID:12086872
Link: http://genesigdb.org/genesigdb/signaturedetail.jsp?signatureId=12086872-Table12a
